intermediate stratum of r1Ve
Mus musculus (genes given as human orthologs), Harmonizome dataset Allen Brain Atlas Adult Mouse Brain Tissue Gene Expression Profiles

Set type: tissue
Association: gene-tissue associations by differential expression of gene across tissues
Measurement: gene expression by in situ hybridization

High expression (343):
PTH, CD2AP, PRMT9, TCHP, CCDC14, TRIM14, ADAM30, RBAK, HCCS, GMPPB, MAOA, MRPL34, WDFY2, CABLES2, GTF2B, METTL16, LONP1, FITM2, S100A13, TMEM151B, ST8SIA1, GPX4, PIDD1, SLC36A1, SLC10A6,
KANSL3, ELP5, KLHL9, ITGB1BP2, HADHB, RBM3, CBFB, HNRNPH2, ZDHHC3, PLAA, SLC31A1, DPYSL3, SIRT2, TIMM10, AK8, SERF2, KCTD8, ITSN1, TRADD, CWF19L2, EXOC2, CHPF2, ESRRG, SLC6A2, AP5Z1,
EIF2S3, RRAGB, APOL2, EMX2, WDR59, ELOVL5, CHCHD7, GNA14, CIAPIN1, VEGFC, ZCCHC2, SMAD7, MYO6, CKLF, TSPAN12, RNF34, HSD17B12, ZNF449, CYGB, ZFP62, NOG, HCFC1R1, DIP2A, SALL4, LRIF1,
RFTN2, PCOLCE2, TIMM8A, AHCYL2, MRPL16, ZNF597, FUT9, PKD2, APOBEC2, SAT1, ATP5PO, PPP3CC, INKA1, RNF19A, CCDC126, NR0B2, PPA1, MYOM2, DNAJC12, MTA3, NDRG1, TMEM135, LRRC10B, IKBIP, HIF1AN,
NDUFB6, RMP64, LOC101928991, JMJD6, ACSS2, RCBTB1, INHBA, PREB, WLS, CENATAC, ESRRB, SAP30L, ATP11A, ACTA1, KLK10, DGLUCY, SESN2, HMGXB4, NOP10, SPIRE2, HIGD1B, DCAF15, ACP1, SLC39A7, CPEB3,
NDUFC1, HIBCH, IL6ST, RAP1GAP2, LYPD4, KRTDAP, CCSER2, SELENOP, SYT3, ATOSB, ANO10, LARP4, FGF18, TENT4A, AP4B1, S100A1, OVCH2, STK24, UFM1, NECTIN4, NUP37, HAS1, ATP5MG, SCAMP5, POM121L2,
TAF6L, LRRC59, EEA1, IFT88, ACADSB, CHGB, ATP1A4, COPG1, CETN2, SLC25A27, TBC1D9, EGFLAM, MECR, FBXO40, NOM1, STK40, SLC71A1, HOXA5, ALKBH6, RPS18, SIAE, ORAI3, NFAT5, SOSTDC1, WDR75,
GPR68, MUC5B, DDX49, FTO, STARD9, CGRRF1, MOBP, COX17, IRS2, MARK1, TDP2, PITRM1, CLIC3, ALKBH5, CLTB, SMAD6, CAD, MYO1D, RND3, SMC1A, PEAR1, F5, NARS1, RPGRIP1L, OIT3,
AHCYL1, B3GNT7, VAX2, ARL1, OGDH, NECAP1, LAMTOR4, LRFN4, CFAP263, LIPF, PPP2R2D, ING3, NAP1L4, PHPT1, MAGEA10, LGALS2, PARPBP, AP5S1, ZNF274, TXN, MUCL3, FRAT2, WDTC1, MPC2, SCGB3A1,
FABP2, TSC1, AP4E1, GIP, FAM78A, XAF1, GOLIM4, IPO8, PABPC1L, OGDHL, NFASC, PACS2, MRS2, LRRC1, TMEM106A, SLC37A4, DBH, C8G, FKBP8, ABHD3, SOWAHB, C8orf82, DDX51, NDUFA3, TDRP,
RRN3, TTC23, PLP1, ZNF212, HADHA, NIPBL, NAT9, NOP14, SYNC, SKA2, FOXP3, RHBDD3, ADGRA3, GBGT1, CDX4, COQ10A, SMIM14, FEZ2, ITGB4, NDUFB3, ZFP30, DELE1, HSPBAP1, ZIK1, GIMAP1-GIMAP5,
GGPS1, SMAD9, ATAD2B, TPT1, PCID2, TRABD, RABEP1, C9orf72, C6orf47, APOE, GFER, PLA2G12A, KIAA1614, BSG, EXOC3L1, ACAT2, KIF2B, KCNG4, OSTN, TAF1C, NMNAT1, ZMAT1, MARVELD3, CCT8L2, LRRC3C,
RAD23A, CROT, CCND3, CFL2, CSTF1, RPA2, APEX1, COPRS, LMTK1, ZNF367, MT-ND3, PTAFR, SLC30A9, DOK7, MEN1, ARMCX2, PABIR1, ODF1, INTS2, RASSF4, NGDN, POLR1E, SCO1, MUS81, ANXA5,
PCYOX1L, C6orf120, SLC16A1, PCYT1A, KCNJ10, MNX1, TTC16, CACYBP, PKLR, EFCAB14, SOCS4, ELOVL7, POLH, OSBPL7, ZBBX, ZNF444, TRNP1, RUVBL2

Low expression (284):
TRPV1, NT5E, CWC15, CALHM5, ACVR2B, NME3, MOS, PTPRT, OCIAD2, SSPN, TNFAIP2, HPX, PLAC1, BPIFB4, ADAM20, RAG1, KEL, GFPT2, CLSPN, ADCY6, SFRP4, GNG12, KCNA5, RNF121, GASK1B,
IFIT1B, LHFPL2, NXPH2, TGFB1I1, LRRC45, MYOCD, THAP2, CCND1, NLRP2, CD163, TNFSF13, VIP, EIF4ENIF1, P2RY12, MSR1, APOA5, UTP4, C1S, PELI1, PPEF2, POU4F3, A4GALT, RXFP3, IL34, MTBP,
COL25A1, SLC35A1, CCN4, CLDN7, CLDN6, PCDHA5, CD180, UBE2G2, JAM2, ERCC8, PYGM, SETD2, RLBP1, SURF6, SNAI3, CRIP1, SAA2-SAA4, FBXL7, SGIP1, LTF, OR10J5, POLD1, MFSD2A, PTX3, LRTM1,
ADCY4, PTPN7, SYT5, SLTM, DERA, LMO1, SLPI, ABCB7, ZNF267, GNAT2, DYNC2H1, CDRT4, ANXA13, NPY, ANO2, RNASE2, SPATA24, UTP15, RNF186, SLC7A7, CD19, TRPM1, PRDM6, GNB1L, CDK1,
RFX1, RNF111, GGT1, FBXL6, FHL5, SLC44A3, PRKAR2B, FBLIM1, TNFRSF19, MCM3, NAB2, ITGA11, CWH43, MED7, PARD6B, VPS11, ADAM10, MPZL2, FGF4, PRRC2B, ERP27, CD320, ANKRD39, NPY1R, LYPD6,
CNGA4, NAA16, ANKRD17, MYBPH, ZNF488, XRCC4, NR5A1, CHRNA5, UCP1, EXOSC2, VKORC1, CHAC1, CYP21A2, BTG3, GSTO2, CLRN3, WBP2NL, BSPRY, ZNF384, CD3D, MIXL1, MBL2, GPER1, LRRC25, LIPK,
PTH2R, SRMS, CD80, METTL21C, PBK, NNMT, PDE4B, CSF3R, XRCC2, FABP4, BNC1, SH3RF3, SEMA4D, MYO3B, BPIFB3, NOS3, RFC4, ZNF579, BCL11A, SMTN, BDNF, CHRM4, OR13J1, GAP43, HTR1A,
ETS2, SPAG5, PCDH18, PCDHGA11, COMMD3-BMI1, NTF3, UQCRQ, KREMEN1, KCNJ2, BET1, CDH11, RAMP1, NPFF, CXCL13, CNTN4, PKN2, IL6, RAMP2, CRYL1, ARF3, GABRA4, PCDHA10, OR8H1, TENM4, MANSC4,
ASB15, TWF2, CXCL2, ESPL1, KAT7, IGDCC3, RNF167, NCOR1, MIOS, ASXL3, FZD2, C1D, CNN1, CA3, MIMS2, HNF1A, MANSC1, NCK2, BMP4, CCDC15, SECTM1, PPP1R3B, FRAS1, VDR, C3AR1,
RSPO2, RFX3, FOXA1, BCL11B, PCDHA11, TLR9, POGLUT2, CBY1, TMC1, RNF2, PRPF3, CCNJ, FXYD5, LDB2, CIAO3, CCNB2, ARL6, ARHGAP19, TRAK2, PLEKHM3, PARP9, ZNF667, CCSAP, PDE3B, UGT3A1,
TSGA13, POLQ, EFTUD2, SLC66A1, TMEM144, KCNJ6, UBQLN2, FCER2, CNTNAP3, NADSYN1, IL17B, RDH10, NR4A1, KCNK2, UBE2K, MTHFR, PNRC2, RNF183, CD300C, CCN3, TMEM119, EFNA2, LYZL4, ARHGEF7, OR2T1,
BOLL, TFAP2D, MB, FMO1, CD300LD, FOXL1, CRABP1, CCL28, GJB2
